response to glycine
Bos taurus, Gene Ontology annotations

Any process that results in a change in state or activity of a cell or an organism (in terms of movement, secretion, enzyme production, gene expression, etc.) as a result of a glycine stimulus.

Identifier: GO:1905429
Synonyms: response to aminoacetic acid; response to aminoethanoic acid; response to Gly; response to glycin
Parent terms: is a response to amino acid; is a response to nitrogen compound; is a response to oxygen-containing compound
Aspect: biological process
Evidence codes: IEA electronic annotation

Genes annotated directly (1):
- GRIN1 (glutamate ionotropic receptor NMDA type subunit 1): involved in, IEA
